# B cells, Skin

Organism: Mus musculus
Source: singleCellBase
Tissue: Skin

Markers, PMID 30737373 (1):
Ifitm1

Markers, PMID 31350177 (1):
Cd19

Markers, PMID 32433953 (1):
Cd19

Markers, PMID 32453712 (2):
Cd19, Cd79a

Markers, PMID 32531238 (3):
- Cd79b (CD79B antigen)
- Cd19 (CD19 antigen)
- Cd79a (CD79A antigen (immunoglobulin-associated alpha))

Papers: Single-cell analysis reveals fibroblast heterogeneity and myeloid derived adipocyte progenitors in murine skin wounds | Treg cells promote the SREBP1-dependent metabolic fitness of tumor-promoting macrophages via repression of CD8+ T cell- derived interferon-gamma | Single-Cell RNA Sequencing Reveals a Dynamic Stromal Niche That Supports Tumor Growth | A transcriptomic map of murine and human alopecia areata | Macrophage Subpopulation Dynamics Shift following Intravenous Infusion of Mesenchymal Stromal Cells
